Set: glucose homeostasis
Species: Homo sapiens
Database: Harmonizome dataset GAD Gene-Disease Associations
Description: Any process involved in the maintenance of an internal steady state of glucose within an organism or cell. (Gene Ontology, GO_0042593)
Set type: disease
Association: gene-disease associations curated from genetic association studies
Measurement: genetic association by data aggregation from genome-wide association and other genetic association studies

Genes (8):
- CDKAL1 (CDKAL1 threonylcarbamoyladenosine tRNA methylthiotransferase)
- CDKN2A (cyclin dependent kinase inhibitor 2A)
- CDKN2B (cyclin dependent kinase inhibitor 2B)
- HHEX (hematopoietically expressed homeobox)
- IGF2BP2 (insulin like growth factor 2 mRNA binding protein 2)
- KCNJ11 (potassium inwardly rectifying channel subfamily J member 11)
- PPARG (peroxisome proliferator activated receptor gamma)
- TCF7L2 (transcription factor 7 like 2)
